# sympathetic nervous system

Organism: Homo sapiens
Source: Harmonizome dataset TISSUES Curated Tissue Protein Expression Evidence Scores
Set type: tissue
Association: protein-tissue associations by integrating evidence from manual literature curation
Measurement: association by literature curation

One of the two divisions of the vertebrate autonomic nervous system (the other being the parasympathetic nervous system). The sympathetic preganglionic neurons have their cell bodies in the thoracic and lumbar regions of the spinal cord, and connect to the paravertebral chain of sympathetic ganglia. Innervate heart and blood vessels, sweat glands, viscera, and the adrenal medulla. Most sympathetic neurons, but not all, use noradrenaline as a post-ganglionic neurotransmitter. (BRENDA Tissue and Enzyme Source Ontology, BTO_0001832)

Genes (1):
- DVL1 (dishevelled segment polarity protein 1)
